C-acetyltransferase activity
Saccharomyces cerevisiae S288C, Gene Ontology annotations

Catalysis of the transfer of an acetyl group to a carbon atom on the acceptor molecule.

Identifier: GO:0016453
Parent terms: is a acetyltransferase activity
Child terms with annotated genes: acetyl-CoA C-acetyltransferase activity (1)
Aspect: molecular function
Evidence codes: IDA direct assay

Genes annotated directly (1):
- EAT1 (putative hydrolase): enables, IDA PMID:28356220

Further genes annotated to more specific terms (1):
- ERG10 (acetyl-CoA C-acetyltransferase)
